Organism: Mus musculus
Source: Gene Ontology annotations
Aspect: biological process
Evidence codes: IBA biological aspect of ancestor; IDA direct assay; IEA electronic annotation; IGI genetic interaction; IMP mutant phenotype; ISO sequence orthology; ISS sequence or structural similarity

Genes annotated directly (98):
- Garin5b (golgi associated RAB2 interactor family member 5B): acts upstream of or within, IMP PMID:38935810
- Sec23ip (Sec23 interacting protein): acts upstream of or within, IMP PMID:21640725
- Cep70 (centrosomal protein 70): acts upstream of or within, IMP PMID:33980814
- Gmnc (geminin coiled-coil domain containing): acts upstream of or within, IMP PMID:26933123; IMP PMID:30936178
- Umodl1 (uromodulin-like 1): acts upstream of or within, IDA PMID:23190605
- Cd9 (CD9 antigen): involved in, IDA PMID:10634790; IDA PMID:10634791; IDA PMID:21690351
- Acr (acrosin prepropeptide): involved in, IMP PMID:15685642
- Wdr48 (WD repeat domain 48): acts upstream of or within, IMP PMID:24001775
- Rnase10 (ribonuclease, RNase A family, 10 (non-active)): acts upstream of or within, IGI with Ar PMID:21084446
- Adcy3 (adenylate cyclase 3): involved in, IMP PMID:15705663
- Tarbp2 (TARBP2, RISC loading complex RNA binding subunit): acts upstream of or within, IMP PMID:10369260
- Ccdc136 (coiled-coil domain containing 136): involved in, IMP PMID:27076447; IBA
- Wt1 (WT1 transcription factor): acts upstream of or within, IMP PMID:16418481
- Ccno (cyclin O): acts upstream of or within, IMP PMID:30936178
- Spaca7 (sperm acrosome associated 7): acts upstream of or within, IMP PMID:24307706
- Snu13 (SNU13 homolog, small nuclear ribonucleoprotein (U4/U6.U5)): acts upstream of or within, IDA PMID:9114055
- Ccdc159 (coiled-coil domain containing 159): acts upstream of or within, IMP PMID:38236177
- CK137956 (cDNA sequence CK137956): acts upstream of or within, IMP PMID:37069605
- Drc1 (dynein regulatory complex subunit 1): acts upstream of or within, IMP PMID:34169321
- Adam3 (ADAM metallopeptidase domain 3): acts upstream of or within, IGI with Clgn PMID:22621904; IGI with Gm128 PMID:22621904
- Ccdc183 (coiled-coil domain containing 183): acts upstream of or within, IMP PMID:37882665
- Lrriq1 (leucine-rich repeats and IQ motif containing 1): acts upstream of or within, IMP PMID:36129630
- Foxl2 (forkhead box L2): acts upstream of or within, IGI with Smad4 PMID:24739304
- Clpsl2 (colipase-like 2): acts upstream of or within, IMP PMID:29323738
- Npr2 (natriuretic peptide receptor 2): involved in, IMP PMID:22696190; IMP PMID:23065701; IMP PMID:28054671
- Fancl (Fanconi anemia, complementation group L): acts upstream of or within, IMP PMID:35596251
- Ccdc28a (coiled-coil domain containing 28A): acts upstream of or within, IMP PMID:38597936
- Hoxa11 (homeobox A11): acts upstream of or within, IGI with Hoxa10 PMID:23760953; IGI with Hoxa9 PMID:23760953; IMP PMID:7789268
- Lrrc46 (leucine rich repeat containing 46): acts upstream of or within, IMP PMID:35955660
- Fbxo24 (F-box protein 24): acts upstream of or within, IMP PMID:38470475
- Cylc1 (cylicin, basic protein of sperm head cytoskeleton 1): acts upstream of or within, IMP PMID:38013430; IMP PMID:38573307
- Fance (Fanconi anemia, complementation group E): acts upstream of or within, IMP PMID:27486799
- Ar (androgen receptor): acts upstream of or within, IGI with Rnase10 PMID:21084446
- Garin3 (golgi associated RAB2 interactor 3): acts upstream of or within, IMP PMID:38935810
- Slc22a16 (solute carrier family 22 (organic cation transporter), member 16): involved in, ISO
- Ccdc188 (coiled-coil domain containing 188): acts upstream of or within, IMP PMID:39292630
- Cecr2 (CECR2, histone acetyl-lysine reader): acts upstream of or within, IMP PMID:22154806 | involved in, IBA
- Cylc2 (cylicin, basic protein of sperm head cytoskeleton 2): acts upstream of or within, IMP PMID:38013430
- Odad3 (outer dynein arm docking complex subunit 3): acts upstream of or within, IMP PMID:38920681
- Kdm5b (lysine demethylase 5B): acts upstream of or within, IMP PMID:24802759
- Mfsd6l (major facilitator superfamily domain containing 6-like): acts upstream of or within, IMP PMID:38909778
- Iqch (IQ motif containing H): acts upstream of or within, IMP PMID:36975404
- Cep78 (centrosomal protein 78): acts upstream of or within, IMP PMID:39747485
- Itpr1 (inositol 1,4,5-trisphosphate receptor 1): involved in, IDA PMID:38099643
- Spa17 (sperm autoantigenic protein 17): involved in, IEA
- Cfap119 (cilia and flagella associated protein 119): acts upstream of or within, IMP PMID:37601242
- Rabl2 (RAB, member RAS oncogene family-like 2): acts upstream of or within, IMP PMID:23055941
- Ccdc146 (coiled-coil domain containing 146): acts upstream of or within, IMP PMID:38038747; IMP PMID:39245651
- Hoxa9 (homeobox A9): acts upstream of or within, IGI with Hoxa10 PMID:23760953; IGI with Hoxa11 PMID:23760953
- Izumo1r (IZUMO1 receptor, JUNO): involved in, IEA; ISO
- Leat1 (lncRNA Efnb2 associated transcript 1): involved in, IMP PMID:31830612
- Ash1l (ASH1 like histone lysine methyltransferase): acts upstream of or within, IMP PMID:26333994
- Lypd4 (Ly6/Plaur domain containing 4): acts upstream of or within, IMP PMID:32040177
- Ap3b1 (adaptor-related protein complex 3, beta 1 subunit): acts upstream of or within, IMP PMID:30786955
- Crkl (Crk like proto-oncogene, adaptor protein): acts upstream of or within, IMP PMID:28439006
- Iqcn (IQ motif containing N): acts upstream of or within, IMP PMID:37140151
- Kctd19 (potassium channel tetramerisation domain containing 19): acts upstream of or within, IMP PMID:37485353
- Fam170a (family with sequence similarity 170, member A): acts upstream of or within, IMP PMID:32588889
- Tex46 (testis expressed 46): involved in, IMP PMID:38516277; IBA
- Spam1 (sperm adhesion molecule 1): acts upstream of or within, IMP PMID:12065596 | involved in, IEA
- Hyal5 (hyaluronoglucosaminidase 5): involved in, IEA
- Cfap57 (cilia and flagella associated protein 57): acts upstream of or within, IMP PMID:36752199
- Hexb (hexosaminidase B): acts upstream of or within, IMP PMID:12756243 | involved in, IDA PMID:8253842
- Wdr54 (WD repeat domain 54): involved in, ISS; ISO; IEA
- Slx (Sycp3 like X-linked): acts upstream of or within, IGI with Slxl1 PMID:23028340; IGI with Sly PMID:23028340
- Poc1b (POC1 centriolar protein B): acts upstream of or within, IMP PMID:37070736; ISO PMID:37070736
- Fsip1 (fibrous sheath-interacting protein 1): acts upstream of or within, IMP PMID:33901807
- Dcaf8 (DDB1 and CUL4 associated factor 8): acts upstream of or within, IMP PMID:33855678
- Cntln (centlein, centrosomal protein): acts upstream of or within, IMP PMID:34389728
- Garin5a (golgi associated RAB2 interactor 5A): acts upstream of or within, IMP PMID:38935810
- Kmt2c (lysine (K)-specific methyltransferase 2C): acts upstream of or within, IMP PMID:17021013
- Capstert (catsper channel auxiliary subunit tau): acts upstream of or within, IMP PMID:34919125
- Hoxd11 (homeobox D11): acts upstream of or within, IGI with Hoxd10 PMID:23760953; IGI with Hoxd9 PMID:23760953
- Npm2 (nucleophosmin/nucleoplasmin 2): involved in, ISS; IEA; ISO
- Hoxd9 (homeobox D9): acts upstream of or within, IGI with Hoxd10 PMID:23760953; IGI with Hoxd11 PMID:23760953
- Mcidas (multiciliate differentiation and DNA synthesis associated cell cycle protein): acts upstream of or within, IMP PMID:30936178
- Fetub (fetuin beta): involved in, IMP PMID:23562279
- Pmis2 (PMIS2 transmembrane protein): acts upstream of or within, IGI with Adam3 PMID:22621904; IGI with Clgn PMID:22621904
- Col6a1 (collagen, type VI, alpha 1): acts upstream of or within, IGI with Col6a1 PMID:28604699
- Zp3r (zona pellucida 3 receptor): acts upstream of or within, IDA PMID:9890753
- Cfap52 (cilia and flagella associated protein 52): acts upstream of or within, IMP PMID:37236356
- Frey1 (Frey regulator of sperm-oocyte fusion 1): acts upstream of or within, IMP PMID:36787362
- Smad4 (SMAD family member 4): acts upstream of or within, IGI with Foxl2 PMID:24739304
- Hoxa10 (homeobox A10): acts upstream of or within, IGI with Hoxa11 PMID:23760953; IGI with Hoxa9 PMID:23760953
- Axdnd1 (axonemal dynein light chain domain containing 1): acts upstream of or within, IMP PMID:38997255
- Cfap70 (cilia and flagella associated protein 70): acts upstream of or within, IMP PMID:37352829
- Hoxd10 (homeobox D10): acts upstream of or within, IGI with Hoxd11 PMID:23760953; IGI with Hoxd9 PMID:23760953
- Cep112 (centrosomal protein 112): acts upstream of or within, IMP PMID:39349455
- Clgn (calmegin): acts upstream of or within, IGI with Adam3 PMID:22621904; IGI with Pmis2 PMID:22621904
- Hps1 (HPS1, biogenesis of lysosomal organelles complex 3 subunit 1): acts upstream of or within, IMP PMID:30786955
- Slirp (SRA stem-loop interacting RNA binding protein): acts upstream of or within, IMP PMID:23976951
- Antxr2 (anthrax toxin receptor 2): acts upstream of or within, IGI with Antxr2 PMID:28604699; IMP PMID:28604699
- Cfap206 (cilia and flagella associated protein 206): acts upstream of or within, IMP PMID:34255152
- Pikfyve (phosphoinositide kinase, FYVE type zinc finger containing): involved in, IMP PMID:25178411
- Prnd (prion like protein doppel): involved in, IMP PMID:12110578; IBA
- Cwf19l2 (CWF19 like cell cycle control factor 2): acts upstream of or within, IMP PMID:38889293
- Slxl1 (Slx-like 1): acts upstream of or within, IGI with Sly PMID:23028340; IGI with Slx PMID:23028340
- Bbof1 (basal body orientation factor 1): acts upstream of or within, IMP PMID:37494937

Genes annotated directly: involved in, IBA (4):
- Trpc2 (transient receptor potential cation channel, subfamily C, member 2)
- Trpc3 (transient receptor potential cation channel, subfamily C, member 3)
- Trpc6 (transient receptor potential cation channel, subfamily C, member 6)
- Trpc7 (transient receptor potential cation channel, subfamily C, member 7)

Further genes annotated to more specific terms (95):
- Abhd2 (abhydrolase domain containing 2)
- Adam18 (a disintegrin and metallopeptidase domain 18)
- Adam1a (a disintegrin and metallopeptidase domain 1a)
- Adam1b (a disintegrin and metallopeptidase domain 1b)
- Adam2 (a disintegrin and metallopeptidase domain 2)
- Adam24 (ADAM metallopeptidase domain 24)
- Adam32 (a disintegrin and metallopeptidase domain 32)
- Adam5 (a disintegrin and metallopeptidase domain 5)
- Aldoa (aldolase A, fructose-bisphosphate)
- Arsa (arylsulfatase A)
- Astl (astacin like metalloendopeptidase)
- Atp8b3 (ATPase, class I, type 8B, member 3)
- B4galt1 (UDP-Gal:betaGlcNAc beta 1,4- galactosyltransferase, polypeptide 1)
- Camk2b (calcium/calmodulin-dependent protein kinase II, beta)
- Cast (calpastatin)
- Catsper1 (cation channel, sperm associated 1)
- Cct2 (chaperonin containing TCP1 subunit 2)
- Cct3 (chaperonin containing TCP1 subunit 3)
- Cct4 (chaperonin containing TCP1 subunit 4)
- Cct5 (chaperonin containing TCP1 subunit 5)
- Cct6a (chaperonin containing TCP1 subunit 6A)
- Cct7 (chaperonin containing TCP1 subunit 7)
- Cct8 (chaperonin containing TCP1 subunit 8)
- Crisp4 (cysteine-rich secretory protein 4)
- Dcst1 (DC-STAMP domain containing 1)
- Dcst2 (DC-STAMP domain containing 2)
- Dkkl1 (dickkopf-like 1)
- Eqtn (equatorin, sperm acrosome associated)
- Fer1l5 (fer-1 like family member 5)
- Fimp1
- Garin1b (golgi associated RAB2 interactor 1B)
- Garin2 (golgi associated RAB2 interactor 2)
- Garin4 (golgi associated RAB2 interactor family member 4)
- Glipr1l1 (GLI pathogenesis-related 1 like 1)
- Glra1 (glycine receptor, alpha 1 subunit)
- Glrb (glycine receptor, beta subunit)
- Gm773 (predicted gene 773)
- Gnpda1 (glucosamine-6-phosphate deaminase 1)
- H1f6 (H1.6 linker histone, cluster member)
- Hspa1b (heat shock protein family A (Hsp70) member 1B)
- Hspa1l (heat shock protein 1-like)
- Hyal3 (hyaluronoglucosaminidase 3)
- Iftap (intraflagellar transport associated protein)
- Izumo1 (izumo sperm-egg fusion 1)
- Lcn6 (lipocalin 6)
- Ly6k (lymphocyte antigen 6 family member K)
- Lyzl4 (lysozyme-like 4)
- Lyzl6 (lysozyme-like 6)
- Myh9 (myosin, heavy polypeptide 9, non-muscle)
- Nlrp5 (NLR family, pyrin domain containing 5)
- Pcsk4 (proprotein convertase subtilisin/kexin type 4)
- Pithd1 (PITH (C-terminal proteasome-interacting domain of thioredoxin-like) domain containing 1)
- Plat (plasminogen activator, tissue)
- Plcb1 (phospholipase C, beta 1)
- Plcd4 (phospholipase C, delta 4)
- Plcz1 (phospholipase C, zeta 1)
- Ppp3cc (protein phosphatase 3, catalytic subunit, gamma isoform)
- Ppp3r2 (protein phosphatase 3, regulatory subunit B, alpha isoform (calcineurin B, type II))
- Prss37 (serine protease 37)
- Prss55 (serine protease 55)
- Rab3a (RAB3A, member RAS oncogene family)
- Rims1 (regulating synaptic membrane exocytosis 1)
- Smcp (sperm mitochondria-associated cysteine-rich protein)
- Sofu1 (sperm-oocyte fusion factor 1)
- Spaca3 (sperm acrosome associated 3)
- Spaca4 (sperm acrosome associated 4)
- Spaca5 (sperm acrosome associated 5)
- Spaca6 (sperm acrosome associated 6)
- Spata46 (spermatogenesis associated 46)
- Spesp1 (sperm equatorial segment protein 1)
- Sppl2c (signal peptide peptidase 2C)
- Stx2 (syntaxin 2)
- Syt6 (synaptotagmin VI)
- Syt8 (synaptotagmin VIII)
- T (brachyury, T-box transcription factor T)
- Tcp1 (t-complex protein 1)
- Tex101 (testis expressed gene 101)
- Tmem81 (transmembrane protein 81)
- Tmem95 (transmembrane protein 95)
- Tmprss12 (transmembrane (C-terminal) protease, serine 12)
- Tnp2 (transition protein 2)
- Tpst2 (protein-tyrosine sulfotransferase 2)
- Trim36 (tripartite motif-containing 36)
- Ubap2l (ubiquitin-associated protein 2-like)
- Ube3a (ubiquitin protein ligase E3A)
- Unc13b (unc-13 homolog B)
- Vdac2 (voltage-dependent anion channel 2)
- Wbp2nl (WBP2 N-terminal like)
- Wee2 (WEE1 homolog 2 (S. pombe))
- Zan (zonadhesin)
- Zp1 (zona pellucida glycoprotein 1)
- Zp2 (zona pellucida glycoprotein 2)
- Zp3 (zona pellucida glycoprotein 3)
- Zpbp (zona pellucida binding protein)
- Zpbp2 (zona pellucida binding protein 2)

GO term: single fertilization
The union of male and female gametes to form a zygote.
Identifier: GO:0007338
Parent terms: is a fertilization
Child terms with annotated genes: acrosome reaction (27); penetration of zona pellucida (18); fusion of sperm to egg plasma membrane involved in single fertilization (25); egg activation (14); sperm-egg recognition (61); sperm entry (1); female pronucleus assembly (2); male pronucleus assembly (1); penetration of cumulus oophorus (1)
